Organism: Homo sapiens
Source: Harmonizome dataset GEO Signatures of Differentially Expressed Genes for Diseases
Set type: disease perturbation
Association: gene-disease associations by differential expression of gene following disease perturbation
Measurement: gene expression by microarray

Increased expression (300):
SUMO3, ANKRD10, CEBPA, EIF4EBP1, C1QB, LGALS1, EIF3K, LAMP1, UQCRC2, C5orf15, MINPP1, RPLP0, TBK1, CD151, MLEC, HNRNPH3, CDK8, ANK3, CAV3, PDCD6IP, NDUFS2, PTDSS1, MCL1, ITCH, QDPR,
TPI1, PRKD2, HDAC5, RERE, KLC1, DDX39B, CDKN1A, NDUFB9, HSCB, DNAJB6, REEP5, STAM, ZBTB22, PDK1, BRAP, TAPBP, PRKCB, PGK1, CCNL2, PSME2, THUMPD1, SLC35B1, LGALS9B, BAZ2A, SLC35D1,
SON, CD63, DBNL, IPO4, MRC1, UBA7, TNFRSF1B, CSTB, TNNT2, OAZ2, COPS9, ARF1, MYL7, ATOX1, FNTA, UPF3B, CTSS, PRMT6, MIDN, TBX6, PRKACA, USP5, BROX, SLC11A2, SRSF4,
GPX4, ATP5F1C, PPOX, CLK1, FAM8A1, PARP2, DCTN2, PSMD3, MORF4L1, FAM120A, POMGNT1, NIPSNAP2, NUCB1, CEBPD, RLIM, TNPO2, NDUFV1, FZD9, GCNT1, EDEM2, NUCLEOLIN, GTF3C5, LAMP2, CMIP, ELOA,
CHD1, MYL2, ITGA7, APRT, MYL6B, DDR1, SRRT, INTS5, TIMP2, RALBP1, EIF5, MRPS24, NOC4L, METTL9, SPG21, FUBP1, JUNB, PCBP2, SRSF2, TSPO, SREBF1, MEF2D, GLG1, USE1, SERINC3,
GABARAPL1, CHRNG, MYL4, FOXO3, PRPF6, SPOUT1, GAS6, PSMB3, TSNAX, BAD, RPS7, RPS10, HIVEP1, MDM4, YWHAQ, MYBPH, PSAPL1, TRIM21, APBB1IP, UBA2, MFSD1, GSS, CXorf38, ANXA6, TADA2B,
ETFB, PIP4K2C, HDLBP, RPL6, LYL1, ARL14EP, SNCB, TNIP1, TMEM205, FLOT2, CAPG, MAEA, CLCN2, PNP, ADIPOR2, SYT2, MAP2K3, TAX1BP3, RBM39, PNKD, ATG4B, ADSS2, IL9R, AHNAK, TMEM68,
COX7A2L, CETN3, CDC37, FBXL3, SET, TNFSF12, SF3B3, INPP5K, FLOT1, SCAMP2, LGALS4, PTAFR, BSCL2, LIMD1, UBL5, NUP85, SOCS3, CD48, FBXO6, SERPINB6, VPS28, TMEM176B, SYF2, FZD4, GDF5,
IRF5, C3AR1, TMEM106C, KLRB1, EBP, C6orf62, CELF2, PTPN1, STAT3, HIPK1, IGF2R, POLD3, MEF2C, GRN, TNFRSF11B, SBNO1, GABRA6, REXO2, PIK3R6, BIN1, MICOS10, SMC6, LRRC4B, SMC3, USP34,
DAB2, GJC1, KPNB1, RAMP1, KIT, HOXD4, LMNA, ESR2, CTSZ, RAB14, MAOA, EPC1, GON4L, HHEX, TRIM25, CDK16, S100A13, FNBP4, UIMC1, HEXA, MATN1, FRMD6, MZT2A, PLAC1, KL,
TSEN15, APAF1, CDH1, EZH1, NPC1, ZFX, BTG2, CRAMP1, LRRC58, ACTC1, TLR6, PITHD1, LPCAT1, DNAJC9, RASA3, TRAPPC14, CDK9, TUT7, SMOC2, ACIN1, RUNX2, GGH, NUDT9, C12orf57, PGRMC2,
SEC11A, SURF4, CDCA7, C1QC, TNNC1, DDX10, LGALS3, EFTUD2, DUSP6, RPL10, IMP3, SFXN4, UCHL1, C1GALT1, FUT8, EGFR, IRGM, IP6K1, IFITM3, SLC12A7, DENND2B, RBM14, MED28, ATG13, CYRIB

Decreased expression (300):
QRSL1, DMD, QNG1, TMPO, PITPNA, TRAPPC3, NIPBL, WRN, PNOC, SIGMAR1, PDXDC1, XRCC6, DNM1L, FH, STX12, PSMD12, VPS54, SEC61A2, DLAT, SOX7, MED20, PRPF19, HSPA9, EIF3E, MRPS18A,
MYO1D, AP2M1, NDUFA9, SRP9, BAG2, MRPL45, SNU13, USP39, HIGD2A, TNKS2, PEX13, NR1I2, CCR8, H3C15, MTMR9, UNG, AGRP, MRPL50, POLDIP2, HINT2, ALAS1, CAMK2N2, ZNF598, PPP2CB, SPCS1,
TXNRD1, HRH1, DENND5A, BNIP2, ALG2, AEBP1, NCOR1, NUMA1, ORMDL2, COQ9, DOCK5, EFHD2, MRPS7, TIMM10, RAE1, MRPL37, CCDC90B, RESP18, TSC2, UBE2T, NDUFA10, GDI2, PHF13, TCF15, HTR4,
EYA1, HOXB6, SKIC2, MIA3, DDOST, TXNIP, STC2, MRPL21, TMX2, NTRK3, RBPJL, NAT8B, VAV1, POLRMT, CNNM2, TM7SF2, ZFHX4, CBX3, EIF3G, CRNKL1, SEC24C, ANAPC11, NUFIP1, ZMAT3, ACY1,
BMP6, ST8SIA5, YLPM1, TOM1L1, GPS1, UBAP2, GFRA3, ILKAP, RRN3, VAPB, PUM2, PTCH1, PSMB6, ACVR2A, MTX1, LSM14A, AXIN2, COPS7A, RNF44, XRCC1, NDUFAB1, VPS29, CHRD, CD36, CSNK2A1,
EIF2B1, ENTPD6, BTF3L4, MRPL27, LYRM2, HIBADH, OPRM1, TMEM268, MACROD2, NNAT, TFF3, SNAP23, MRPL43, CIP2A, UBTD2, PCGF2, LFNG, ZKSCAN1, CD6, APOA1, CTSC, RFC2, SPRYD4, LRRC59, SELENOK,
SLC25A39, SEMA6D, TOP3B, CUL1, MSL1, PLP1, FZD7, ACP6, CDH4, PSMB7, AGAP1, GAA, CRB3, SLC6A15, APOA5, UTP3, LMO1, MLST8, SFPQ, FTO, BLTP3A, CAMLG, MRPL38, MRPS2, MRPL3,
PER3, AIFM1, C1QBP, UCP2, GNAO1, PELO, AGRN, PTGIR, SDHAF1, OVGP1, AP3B1, NOTCH3, ERO1A, IRAK1, TMED8, METTL5, STAG2, HDAC6, HSPA8, XPO7, SDHC, CAND1, TYSND1, TLN1, ACO2,
CHMP1B, CITED1, PGLS, GABPB1, ITSN1, SLC30A4, DNAJA2, SMARCA5, THBD, SNX2, SUGT1, FOXA2, CHD8, DRG1, EDN1, PARP6, SLIRP, VMA12, CCNT1, GABRG3, ABCF1, MOB1B, BANF1, TGFBR3, PADI1,
VRK3, FOXD2, RTN4, ANKRD17, NSDHL, TM4SF5, SOD2, HNRNPD, FBXW2, SLC32A1, LDAH, TRAF3, ARL5A, RAP2B, EEF1B2, NDUFV2, ZC3H14, ACOT13, SPOP, GPN2, LARP7, XTBD1, ATP6V1B2, FGF18, RFC3,
SDHB, NCOA1, APC, SRCAP, CWC15, SLC25A20, CACUL1, TCOF1, TMEM150A, CA14, NUDT1, THAP4, PREPL, CDT1, LCT, KCNJ12, KCNJ8, BRD1, GNE, TENM3, OC90, PECAM1, ZKSCAN3, CINP, IDH3A,
VAMP8, NKIRAS1, EMC3, TMBIM1, NCOR2, DNPEP, SOX13, GORASP2, CAT, RDH16, HIGD1A, RBPJ, NDUFA7, RETREG2, PIPOX, SNIP1, LHPP, FAM53A, CAP1, HOXD10, LSM7, ITGA8, RPN1, C5AR1, TEKT2

Gene set: Duchenne muscular dystrophy (DMD)_Extraocular muscle_GSE1008
Study: GSE1008
Link: http://www.ncbi.nlm.nih.gov/geo/query/acc.cgi?acc=GSE1008
